# Severe achondroplasia-developmental delay-acanthosis nigricans syndrome

Organism: Homo sapiens
Source: Orphanet rare diseases and associated genes

Severe achondroplasia-developmental delay-acanthosis nigricans syndrome is characterised by the association of severe achondroplasia with developmental delay and acanthosis nigricans. It has been described in four unrelated individuals. Structural central nervous system anomalies, seizures and hearing loss were also reported, together with bowing of the clavicle, femur, tibia and fibula in some cases. The syndrome is caused by a Lys650Met substitution in the kinase domain of fibroblast growth factor receptor 3 (encoded by the FGFR3 gene; 4p16.3).

Associated genes (1):
- FGFR3 (fibroblast growth factor receptor 3): disease-causing germline mutation(s), PMID:10053006 PMID:18076102

Identifier: ORPHA:85165
Parent terms: is a Primary bone dysplasia with micromelia; is a Other genetic epidermal disease; is a FGFR3-related chondrodysplasia; is a Other epidermal disorder
